Gene list: Ocular albinism with sensorineural deafness
Species: Homo sapiens
Database: Harmonizome dataset DISEASES Text-mining Gene-Disease Association Evidence Scores 2025
Set type: disease
Association: gene-disease associations from automated text-mining of biomedical literature
Measurement: association by text-mining

Genes (33):
MITF, TBL1Y, TBL1XR1, TYR, CORO2A, SOX10, PEX26, PEX11B, DSE, PEX12, GJB4, PEX16, PEX13, PEX10, CHST14, HCCS, ZNF469, PEX2, EDN3, ATP6V1B2, PEX3, TBC1D24, PRDM5, PEX19, DDB1,
CAND1, GPS2, PEX6, ERCC8, SLC29A3, TBL1X, EP300, ING1
